# N1-methyl-N3-aminocarboxypropyl-pseudouridine-modified rRNA biosynthesis

Organism: Homo sapiens
Source: Biocyc, Enrichment Map gene sets

Genes (2):
EMG1, TSR3

Identifier: PWY-8341
